Gene set: MP_ABNORMAL_SECOND_PHARYNGEAL_ARCH_MORPHOLOGY
Species: Mus musculus
Database: MSigDB 2026.2.Mm, Mammalian Phenotype Ontology
Description: any structural anomaly of the second arch which contributes to the development of the stapes, styloid process, hyoid bone, stylohyoid ligament, muscles of facial expression, stapedius muscle, stylohyoid muscle, and lining of the palatine tonsils
Exact source: MP:0006338

Members (29):
Aldh1a2 Ccm2 Csnk2a1 Edn1 Ednra Efnb2 Elp1 Fgfr1 Foxo1 Gata3 Grb2 Hand2 Hif1a Hoxa1 Itgb1 Kdr Mapk7 Med12 Med23 Mib1 Nrp1 Pax9 Pbx1 Prdm1 Ptch1
Ranbp1 Rdh10 Ripply3 Tbx1
